# nucleoside diphosphate kinase activity

Organism: Gallus gallus
Source: Gene Ontology annotations
Aspect: molecular function
Evidence codes: IBA biological aspect of ancestor; IEA electronic annotation; ISS sequence or structural similarity

Catalysis of the reaction: ATP + nucleoside diphosphate = ADP + nucleoside triphosphate.

Genes annotated directly (7):
- AK1 (adenylate kinase 1): enables, IEA; ISS
- AK7 (adenylate kinase 7): enables, IBA; IEA
- AK9 (adenylate kinase 9): enables, IBA; IEA
- CMPK1 (cytidine/uridine monophosphate kinase 1): enables, IEA; ISS
- NME5 (NME/NM23 family member 5): enables, IEA
- NME7 (NME/NM23 family member 7): enables, IEA
- NME8 (NME/NM23 family member 8): enables, IEA

Genes annotated directly: enables, IEA; IBA (7):
- NME6 (NME/NM23 nucleoside diphosphate kinase 6)
- NME3 (NME/NM23 nucleoside diphosphate kinase 3)
- CMPK2 (cytidine/uridine monophosphate kinase 2)
- AK4 (adenylate kinase 4)
- AK5 (adenylate kinase 5)
- NME1 (NME/NM23 nucleoside diphosphate kinase 1)
- NME2 (NME/NM23 nucleoside diphosphate kinase 2)

Identifier: GO:0004550
Synonyms: nucleoside-diphosphate kinase activity
Parent terms: is a phosphotransferase activity, phosphate group as acceptor; is a nucleobase-containing compound kinase activity
